Disease: pulmonary hypertension, primary, 1
Species: Homo sapiens
Database: GenCC gene-disease validity submissions
Identifier: MONDO:0024533

Genes (1):
- BMPR2 (bone morphogenetic protein receptor type 2): strong (autosomal dominant, Labcorp Genetics (formerly Invitae)) PMID:11015450 PMID:11484688; definitive (autosomal dominant, Laboratory for Molecular Medicine); strong (autosomal dominant, PanelApp Australia) PMID:33380512
